# valine-tRNA ligase activity

Organism: Pseudomonas aeruginosa PAO1
Source: Gene Ontology annotations
Aspect: molecular function
Evidence codes: IBA biological aspect of ancestor; IEA electronic annotation

Catalysis of the reaction: L-valine + ATP + tRNA(Val) = L-valyl-tRNA(Val) + AMP + diphosphate + 2 H+.

Genes annotated directly (1):
- valS (valine--tRNA ligase): enables, IEA; IBA

Identifier: GO:0004832
Synonyms: valyl-tRNA synthetase activity
Parent terms: is a aminoacyl-tRNA ligase activity
